Organism: Mus musculus (genes given as human orthologs)
Source: Harmonizome dataset MPO Gene-Phenotype Associations
Set type: phenotype
Association: gene-phenotype associations from phenotyping studies of knockout mice
Measurement: association by various assays depending on phenotype

Genes (14):
CDK5RAP2 COQ9 CRH DSG3 EFEMP1 IRF2 LYST MSX2 NDUFS4 POLG SFN SHARPIN ZDHHC21 ZMPSTE24

Set: premature hair loss
release of fur at an earlier than expected time (Mammalian Phenotype Ontology, MP_0005114)
Link: http://www.informatics.jax.org/searches/Phat.cgi?id=MP:0005114
